Organism: Homo sapiens
Source: Enrichr library Rummagene kinases
Set type: gene sets mined from supplementary tables of open-access papers
Resource: https://rummagene.com/

Genes (134):
FBXO42, SPEN, HCFC1, UBE2H, PPM1D, MFAP1, TIMM50, DEK, MPHOSPH6, MBD6, ZRSR2P1, TOP1, TBPL1, DDX10, CCAR1, RRN3, CCDC6, XRN1, MRPL3, RRN3P2, CT45A1, CDC7, AHCY, SSB, CHEK1,
PDPK1, RBIS, ADSS2, SIN3A, LSM7, TRA2B, ELF2, PTPN1, THOC3, WDR59, UBA5, NEDD4L, EIF3H, CT45A7, HOXD4, RAD17, ASXL2, PPRC1, CBFB, RMND5A, CT45A8, PIAS1, ANKRD11, DDX42, CT45A6,
TNPO1, PSMC4, YARS2, CLTC, ACO2, TAF2, BAP1, PRKCD, RPS11, PPP1R8, ABCB7, POLD2, CT45A9, CT45A5, CSNK1A1, PDZD2, HARS1, NUBP2, ZMAT2, PDPK2P, CDK12, ZRSR2, NSD2, USP1, MRPS15,
RNF20, HSF1, TUFM, DKC1, ITGA9, NFYC, SMARCB1, PALB2, USP37, SMARCA4, CT45A2, ELP4, NFRKB, RHEBL1, RACK1, CT45A3, CIP2A, IDH3A, PAICS, OGDH, BRCA1, GAR1, NSF, FUS, NHP2,
VBP1, MRPL30, PAX7, BRCA2, ABCB1, MRPS9, PCNA, TLN1, SRRM1, MTA2, ATP5PO, CCNT1, NCAPG, RANBP2, HNRNPM, SMARCE1, DNA2, RMP64, CCND1, SNRPC, CRLS1, CT45A10, CDK9, POLR1A, ERG28,
ZFR, POLQ, SNRPD2, RTTN, LAMTOR5, NDUFS7, MRPS10, BUB3, PTGES3

Gene list: PMC6615864-elife-46793-supp2.xlsx-Fig6Sup1E A375 Focused GW PDS-Unnamed 0 MASTL
Study: PMC6615864
